glutamate synthase activity
Candida tropicalis MYA-3404, Gene Ontology annotations

Catalysis of the formation of L-glutamine and 2-oxoglutarate from L-glutamate, using NADH, NADPH or ferredoxin as hydrogen acceptors.

Identifier: GO:0015930
Parent terms: is a oxidoreductase activity, acting on the CH-NH2 group of donors
Child terms with annotated genes: glutamate synthase (NADH) activity (1)
Aspect: molecular function
Evidence codes: IEA electronic annotation

Genes annotated directly (1):
- GLT1 (glutamate synthase (NADH)): enables, IEA
